microRNA set: GO0010880 regulation of release of sequestered calcium ion into cytosol by sarcoplasmic reticulum
Species: Homo sapiens
Database: miEAA, miRWalk GO mature

microRNAs (9):
hsa-miR-320a-3p, hsa-miR-155-5p, hsa-miR-215-5p, hsa-miR-27b-3p, hsa-miR-192-5p, hsa-miR-1-3p, hsa-miR-16-5p, hsa-miR-7-5p, hsa-miR-128-3p
